# Cohen syndrome

Organism: Homo sapiens
Source: Enrichr library Rare Diseases AutoRIF ARCHS4 Predictions
Set type: genes associated with a disease
Resource: https://amp.pharm.mssm.edu/geneshot/

Genes (200):
NUMA1 SPG11 CUL9 NEDD4 ACOT11 TIGD1 RBM5 PRRC2B TRAPPC10 ANKLE2 FRK CLMN HIPK1 ADAMTSL3 KYNU SMARCA2 CUX1 ZNF37BP APOL6 GAK TMEM182 RP11-958N24.1 MICAL3 HECTD4 TET2
RELCH LNPEP CFLAR CPLANE1 ATM TRRAP APOL4 BIRC6 LRBA KAT6A SZT2 DST REL DNAJC10 HERC1 SMARCC2 PPIP5K1 ABCA6 TRIO AKAP13 RALGAPA2 ITPR2 DGKH DMXL1 HUWE1
SULT1B1 RP11-124L9.2 NPIPA1 TRIP12 RERE HTT CALCOCO1 AHNAK CLASP1 BLOC1S6 FBXO15 RNF213 UBN2 AP000347.2 DNAH1 HERC2 CICP14 CCDC125 WASH5P MECP2 VPS13D CFAP69 RBM33 ARHGAP35 TRAPPC9
SEC16A TACC1 HIPK3 STARD9 TMEM212 REV3L TMEM63A KDM2A CLIP1 SMG1P3 SECISBP2L PRDM2 SYNE2 TBC1D8 ODF2L LENG8 PKD1P1 UTRN USP24 MARF1 WTIP PCNX1 FRY AFF4 CEP350
ERBIN AL023806.1 ESYT2 MIPOL1 ELK4 XRN1 FSIP2 KIAA1328 VPS13B BLTP1 B4GALNT2 DPY19L2P2 HELZ SMG1P1 FAM228B FRYL ATP11B ZNF460 SPTBN1 USP25 MYCBP2 MLXIP VPS13C MYORG RASEF
USP34 N4BP2L2 MADD INTU DENND4C EP300 ATP8A1 WNK1 NF1 ARID1B ASTN2 ERVW-1 PDE4DIP BMPR2 NR2C2 ZSWIM8 OGT ZNF37A CLN5 UNC80 MTCL2 DDHD1 CYB5R4 TEP1 CREBBP
UBR4 PCM1 ATXN7 RREB1 HIVEP2 MBD5 NFAT5 AP000769.1 HELB PLCG2 FOXK1 KMT2A SRCAP SYNE1 SRRM2 ATP9B FAM241A TMEM45A SPEN KMT2D SMG1 SPTAN1 CHD2 MBNL1 DMXL2
WDFY3 ARHGEF12 MACF1 MYO18A TAOK1 ALPK1 KMT2C LRRC37A4P MED13 MED13L PI4KA SOD2 DDX17 PCNT RPAP2 ZBTB37 XAF1 SFT2D2 ADAM32 RNF169 AFF1 ZEB2 DNHD1 ZFYVE26 SNX13
